CA3-AS1
Homo sapiens, Enrichr library lncHUB lncRNA Co-Expression

Set type: genes whose expression correlates most with the named gene across public RNA-seq samples
Resource: https://amp.pharm.mssm.edu/lnchub/

Genes (100):
LMOD3, DUSP13B, FSD2, MYF6, PRKAG3, MYADML2, MYL2, KLHL34, MYH7, ASB5, MYOM1, C10orf71, CACNG1, ACTN3, CA3, CLCN1, MYH6, TTN, ART1, TNNI1, PPP1R3A, MYL3, ATP2A1, ASB12, MYOZ1,
APOBEC2, ACTN2, CMYA5, ANKRD39, SLN, KLHL40, TXLNB, DUSP29, MYOT, MYOZ3, PPP1R27, AGBL1, SMCO1, YIPF7, ACTA1, CASQ1, KLHL31, LRRC30, TMOD4, AMPD1, MYBPC1, CSRP3, XIRP1, ANKRD23, LSMEM1,
MYPN, FITM1, MYLK2, SRL, TCAP, SMYD1, COX6A2, KBTBD13, UNC45B, LMOD2, PGAM2, STRIT1, C4orf54, FGF6, TNNC1, LDB3, FBXO40, KLHL41, MSS51, RPL3L, TRDN, METTL21C, MB, MYOM2, KLHL33,
CACNA1S, MYO18B, SYPL2, SMTNL1, ABRA, MYH13, CKM, STAC3, MYL1, NEB, SMPX, FBP2, KCNA7, MYH2, ASB15, XIRP2, LRRC39, CAVIN4, MYOZ2, NRAP, TNNT1, TNNC2, FEM1A, DHRS7C, UCP3
